Organism: Gallus gallus
Source: Gene Ontology annotations
Aspect: molecular function
Evidence codes: IBA biological aspect of ancestor; IEA electronic annotation

Genes annotated directly (2):
- TBC1D7 (TBC1 domain family member 7): enables, IBA
- WDR45B (WD repeat domain 45B): enables, IEA

GO term: TSC1-TSC2 complex binding
Binding to a TSC1-TSC2 complex.
Identifier: GO:0062078
Synonyms: tuberin sclerosis complex binding; tuberin-hamartin complex binding
Parent terms: is a protein-containing complex binding
